abolished MBF complex assembly during mitotic G1 phase
Schizosaccharomyces pombe, PomBase single-locus phenotype annotations

A cellular process phenotype observed in the vegetative growth phase of the life cycle in which MBF complex assembly is abolished during G1 phase of the mitotic cell cycle.

Identifier: FYPO:0006563
Synonyms: abolished MBF complex assembly during G1 phase during vegetative growth; abolished MBF complex assembly during G1 phase of mitotic cell cycle; abolished MBF transcription complex assembly during mitotic G1 phase; MBF complex assembly abolished during mitotic G1 phase
Parent terms: is a abnormal protein-containing complex assembly

Genes whose perturbation gives this phenotype (1):
- cdc2 (cyclin-dependent protein kinase Cdk1/Cdc2): cdc2-M26 (amino_acid_mutation, Not assayed or wild type, Electrophoretic mobility shift assay data) PMID:9303312
